Organism: Homo sapiens
Source: Enrichr library DisGeNET
Set type: genes associated with a disease
Resource: https://www.disgenet.org

Genes (9):
- CD1D (CD1d molecule)
- CXCL13 (C-X-C motif chemokine ligand 13)
- CXCR5 (C-X-C motif chemokine receptor 5)
- GATA3 (GATA binding protein 3)
- IFNG (interferon gamma)
- IL12B (interleukin 12B)
- IL2 (interleukin 2)
- MMP9 (matrix metallopeptidase 9)
- RECK (reversion inducing cysteine rich protein with kazal motifs)

Gene list: Genital infection
